Organism: Homo sapiens
Source: ChEA3, Enrichr query co-occurrence library
Content: the 300 genes that most often appear with the factor in gene lists submitted for enrichment analysis

Co-occurring genes (295):
SOX2, SOX9, EGR1, FOS, RUNX1, STAT3, NR5A1, MYB, PLPPR3, AKR1B1, FOXA2, PPARG, PDHX, PAX6, KLF4, MYC, GATA1, POU5F1, SPI1, TP53, HNF4A, CREB1, NR3C1, ESR1, FOXO3,
YY1, FOXD3, CEBPD, MYCN, FOXA1, FOXO1, WT1, MECOM, CEBPA, FGFR1, GATA4, EGR2, JUN, NANOG, MELTF, MEF2A, TCF7L1, SOX5, NR4A2, USP9Y, TBP, PBX1, NR0B1, TEAD1, STAT1,
IRF1, NFE2L2, SOX10, HNF1A, ELF5, GATA3, GATA2, SREBF1, SOX17, SOX3, UTY, RUNX2, GATA6, NFATC2, PRDM14, INSM1, TBX5, NCOA3, E2F1, FGF13, PPARA, BHLHE40, NFE2, ZIC3, ETV4,
FOXQ1, RGS18, MAFB, CPA4, CXCL10, DLEC1, SMAD3, EFNA2, AURKB, SP1, RELA, PITX2, PRDM1, PMEL, CEBPB, REL, ZBTB7C, TFAP2A, LEF1, POU3F2, POU1F1, PRRX2, MYOD1, NR2F1, KLF5,
KDM5D, HIF1A, FOXD1, REST, RORB, ARID3A, NFKB1, TINAGL1, LHFPL3, CDX2, MAX, SNAI2, IRF2, MEIS1, SRF, LOXL2, TBX3, FOXI1, ZEB1, TFAP2C, MAF, SLITRK2, FOXF2, FOSL1, NFIA,
HOXA5, ZIC1, EIF1AY, FOXM1, NFIL3, ZIC2, ETS1, SOX11, VDR, ELF3, STAT4, IRF8, TET1, TCF7, SPIB, BHLHE41, HNF1B, AHR, BMP2, CHEK2, CXXC1, HEY2, BCL6, ALPL, KIT,
EOMES, KCNH4, SOX4, HESX1, CREM, TCF7L2, POU2F1, IL6, DDX3Y, ESR2, NFATC1, STAT5A, GFI1, FOXL1, EBF1, FOXC1, SMAD4, LHX3, TAL1, ONECUT1, GABPA, HMGA1, SOX13, S100G, MMP25,
PLXNA1, SALL4, PXDN, NPTX2, CCND1, FZR1, DHX15, CD36, PTN, CYP26B1, ARNT2, ZBTB16, ATF3, MSX1, HMGA2, FOXH1, EP300, TGFB2, CPAMD8, SOX1, FOXB1, GLI1, EPAS1, HOOK1, FOSB,
ADM, RORA, NTN1, IRF4, CNMD, NR1I2, DKK1, TBL1Y, NR4A1, PAX3, FEV, HNF4G, FZD9, DPYSL2, SIX3, DMRT1, INA, NPPC, SOX15, RPS4Y1, NLGN4Y, JARID2, FHL2, IL10, PRRX1,
DLX3, BRCA1, EDN1, ISL1, ALDH1A3, CCN2, TEAD4, FOXJ1, KLF6, BTF3P11, PAX5, HOOK2, PGR, SOX21, MYBL2, NR6A1, TRPC4, NGF, MITF, ZFX, FABP7, MEGF10, CXCR4, DMTF1, FOXP1,
PLP1, MEF2C, OLIG2, PTP4A3, AOX1, RGS2, VCAM1, ABCA1, FOXP2, TAC1, EZH2, DLK1, RXRA, HHAT, MYOG, SYT13, LIN28A, NR2E3, GJB2, TNFSF11, TP73, JUNB, CTCF, NR5A2, SFRP2,
TOX, HES5, EREG, MET, SOX6, IRX5, EGR3, PRKG1, CDKN1A, JUND, SP3, PCSK9, CACNA1A, NOBOX, LPAR4, TRHDE, LGALS12, NTRK2, RARB, TNFRSF19

Transcription factor: SRY (sex determining region Y)
